Organism: Mus musculus
Source: Enrichr library MGI Mammalian Phenotype Level 4 2024
Set type: genes associated with a phenotype
Resource: http://www.informatics.jax.org/

Genes (12):
Akr1b10, AKR1C3, Cbs, Clock, Gnrh1, Hpgd, Hsd17b3, Ldoc1, Mboat4, Nos3, Ptgs1, Tnfaip3

Gene set: Increased Circulating Progesterone Level MP:0005186
